Factor: STAT1 (signal transducer and activator of transcription 1) (part 4 of 9)
Species: Homo sapiens
Database: GTRD 20.06
Method: at least one ChIP-seq meta-cluster of the factor in the promoter, -1000 to +100 bp from the transcription start site

Bound genes, continued:
A1BG, LRRC37A3, RPS24, A2MP1, ENSG00000230533, TRMT13, LOC100129344, AC007879.3, RPS27P28, KIF16B, RNU6-851P, AC092818.1, DHPS, TPD52L1, KCNH5, AC107294.1, AL136309.4, TRAF3, UBE2R2, PSMA2, AC068790.4, AC092140.1, BBC3, BISPR, ZEB2-AS1,
KCNK5, INPP5A, NT5DC1, MCUB, ENSG00000279329, ENSG00000226193, SLC6A2, IFI27, YAF2, AC021146.12, PRF1, ENSG00000250906, RNA5SP21, CFAP91, ITPK1, MIR6504, C12orf60, EID2, NR4A3, RFPL3, ENSG00000244461, MIR320C1, STRA6, ENSG00000227790, CD300LB,
ENSG00000279049, RNA5SP429, ENSG00000279859, MIR3153, LINC00954, GJA3, MGAT1, AC092067.1, PABPC4L, CCDC171, FBXW7, ENSG00000246889, PRSS2, ETNK1, NMI, FAM229B, LOC124900192, ENSG00000228616, AC008937.1, UBE2F, POC1A, MAGI2, TBX6, ENSG00000268957, AC022916.4,
LINC00536, ABHD2, GPN3, RNF186, LINC02868, ZNF696, SNORA74D, ACADS, RN7SL198P, LCP2, TRIM34, RCC2, ENSG00000258225, RPS2P45, CRPPA-AS1, C9orf40, ENSG00000259685, ENSG00000249266, DMTF1-AS1, LOC101929408, RPL9P17, CLUH, ENSG00000281641, WNT2B, PDCD6IPP2,
AP001062.3, ANKRD6, LOC100420746, ALG1, RNU6-1304P, TIMM10, ENSG00000225402, ARPP21, ZNF566-AS1, ENSG00000224358, LOC101929536, ENSG00000177337, SSTR3, ENSG00000242529, AC138207.4, AFG2A, SIGLEC1, HERPUD2, SLC25A38, GNG4, SLC48A1, RTEL1, IFFO1, PHTF2, ST3GAL4,
ILRUN, TECPR1, AC009097.4, FOXO4, AC096992.2, RPS3P6, IGLV3-32, OAT, MRRF, NEIL1, POLI, RNU6-1137P, IPPK, GNB3, TNS1, ENSG00000224897, AHNAK, STIM1, AC002310.4, RETREG3, SRPK2P1, ENSG00000237797, SNORD12, ENTPD3-AS1, AC121761.2,
SNAPC1, ENSG00000268995, RPL3, NEK4, GIT2, IER5L, ELMO2, CDK11B, AL121845.4, LSM10, ENSG00000236807, PANK4, PLXDC2, RAG1, SSR1, ENSG00000242536, RPL7AP77, NAGA, NLRP1, CENATAC, ABALON, PLK2, LRP2BP-AS1, RNU6-150P, KPNA1,
SUGCT, CEP83-DT, SENP2, CNIH1, NR4A2, MIR1245B, KCNMB2, ZSCAN20, RPL6, ZNF233, STUB1-DT, TXN2, ENSG00000225806, ENSG00000257376, FES, LINC02593, AC128707.1, OSBP2, SNAP29, CTU1, SFSWAP, ZNF41, C6orf62, MAP3K7CL, NAE1,
ANKRD42, ENSG00000250264, ANKRD12, GLRA1, ENSG00000202249, AIP, ARF6, EIF5A, ENSG00000246596, AP005329.3, RERGL, RNY1, ENSG00000217769, ZNF14, RIOK2, ENSG00000279114, HOXC-AS1, ENSG00000251569, BAK1, LRP5, ENSG00000236164, AL358176.1, XKR4-AS1, LINC01504, TRIM2,
AC000403.1, RRAGD, NAA38, BMPER, AC018731.1, CKAP4, NARS1P2, ENSG00000243498, GRIK4, TRAV13-1, MTG2, NHSL2, CCDC174, NPM2, EIF3LP3, FBXO17, NUP54, RUFY4, PRXL2B, MROH8, TCIRG1, ENSG00000255819, ZNF492, CRYGEP, RNU4-59P,
RPL5P28, PPP6C, COX14, SNX19, PDCL3P6, ENSG00000227621, AC068790.9, CKB, AP000944.1, ENSG00000281855, ENSG00000260249, NRG1-IT1, MARCHF9, LOC105370061, IMP3, CCDC85B, METTL15, LOC105372295, PIGB, LTO1, LOC105371129, ENSG00000219088, TEAD1, AFF4, ATP9A,
ENSG00000226085, ENSG00000234062, SCCPDH, SUDS3, COMMD5P1, OR1N1, RPL5P24, DTX2, ENSG00000241695, ERCC1, ENSG00000242390, NLE1, LINC03050, AC007728.3, AL138767.1, GPR37, SMIM30, RN7SKP141, ENSG00000187695, RPN1, ENSG00000229299, TMEM64, H2BC4, AC017083.1, SPOCK2,
AC093227.1, ENSG00000273269, LOC645967, LNX2, CDKAL1, ISG20, EFS, ENSG00000226054, CIART, LYPD6B, BPHL, LYSMD4, CLCA1, TRAPPC1, MCFD2, AL118508.2, AC109992.2, SLMAP, SYCE2, LOC338694, ZNF610, NUBPL, IRS2, NTRAS, ENSG00000223519,
TEF, ITGAM, LINC00906, CORIN, ZWINT, DNER, SCN10A, ENSG00000253234, AQP6, AL035078.3, EHBP1-AS1, ENSG00000267239, STX12, ENSG00000229220, HMGB1, ARHGAP19-SLIT1, UQCC5, AVIL, NMT1, COQ3, HDAC11-AS1, NDEL1, DRAP1, LRP3, LOC101927608,
CASTOR3P, ENSG00000235084, CFAP97, APRT, NDUFA3P6, KMT5C, RNU4-48P, RAF1, SHCBP1, FAM86HP, ENSG00000280530, ENSG00000267059, CCDC137P1, EEF1A1P45, ENSG00000272410, TTC14, ENSG00000254100, ENSG00000279617, ENSG00000251844, ENSG00000233246, ENSG00000176700, NOS1, AFAP1L2, ENSG00000279708, HCAR3,
AP003392.4, ACYP2, NPTX2, SPC25, LOC107986277, RECK, MAGOH-DT, PFKL, NCOA7, GLRB, MTHFS, INO80D, RHOB, OSBPL10, ZNF573, AL160286.2, ENSG00000267751, AL161729.2, SSBL3P, ENSG00000244573, LOC124904642, UNC80, MIR4666A, SMIM10L2B, ZGRF1,
ENSG00000280357, TRIP6, CHURC1, MTMR9, AC022613.2, FKBPL, VSIG1, FAM86B1, DIAPH3, ZC2HC1B, GATD3, ENSG00000253777, ENSG00000267209, RN7SL717P, CCDC157, ZNF630, ZNF843, RN7SL346P, LLGL2, BRF2, CACHD1, CPS1, LINC03048, AL645924.1, ENSG00000278041,
AP5Z1, WBP11, RABGAP1L-AS1, ZYG11A, MRE11, DBR1, POLR2J2, ENSG00000279884, ENSG00000266913, ZNF430, MIR4495, ENSG00000273084, AL139246.4, PCBP3, MIR9500, CDIP1, ENSG00000267340, RPL23AP94, TMEM245, DYNLT2, REM1, ARAF, ALG8, GGPS1, FOSL2-AS1,
KAT2A, PFKFB3, B3GALNT2, UBXN8, COL9A2, CEP95, LRRC40, CEACAM1, MRPS31, ENSG00000254287, PCCB, JAZF1, ENSG00000279404, GPI, ARHGEF6, UCN2, AL157400.4, VASH2, CDCA7, ATP8A2, ADGRA3, RNA5SP246, BLVRA, AGFG2, MIR133A1HG,
ARHGAP4, TRAPPC11, AP000547.3, BSCL2, AC132872.3, ENSG00000224730, PDP2, HBM, AC080129.1, LRRIQ3, RUSC1-AS1, HNRNPLL, ENSG00000269514, FLACC1, RNF130, NDUFV1-DT, RN7SKP105, ENSG00000256943, MIR4519, FAM162B, RNVU1-22, ARF5, ETV1, TSPAN17, LIMA1,
SWAP70, HS1BP3-IT1, SF3B2, WWC2-AS2, AL355483.3, GPR161, MEMO1, LCDR, GPR137, RNU1-8P, AL138733.2, LOC124903956, SAMD15, RN7SL405P, STAU2, CALCRL, CCDC24, HOXA11-AS, ZNF625, ENSG00000271361, POT1, AC005625.1, H3C7, GYG1, LDB2,
PSMA3-AS1, TICAM2, PALM3, HAUS4, B2M, TBCA, RAB7B, AC125613.1, CD34, MIR5194, ZDHHC15, FOXG1, ALDH1L2, TREML4, TMEM105, NDUFA8, KRABD2, CROCCP3, RAB4A-AS1, MTMR9LP, RARG, AC128709.3, ENSG00000279259, LOC107985789, NDRG3,
NRP1, RHOT2, DUSP19, SNX12, ENSG00000259251, SBF2-AS1, RN7SL189P, ARL4A, ENSG00000226515, HSPBP1, AL021408.1, ENSG00000216331, GSTZ1, CLEC2B, LINC02709, LOC105371757, WDR74, NT5C3B, ENSG00000274075, VPS35L, GPR75, ORC1, GSKIP, MAPK1, SNORD32B,
ENSG00000283627, STT3A-AS1, NOL6, CCZ1B, SUMO2, RPRD2, TXNL1, VASP, SYF2, CORO1A, CNTFR-AS1, AL139412.1, FAM157A, CENPS-CORT, CIRBP, NXPE3, RPL23AP37, FAM174C, ARHGAP42, STEAP2, VSIG4, AFAP1, ARMC8, B4GALT5, MIR3126,
CSTA, MTHFSD, MLLT10, AC092667.1, SDR39U1, GAB1, AC019080.4, AL645608.8, ATP8B3, AL360270.3, RN7SL555P, ERN1, EIF3B, CCL3L3, EEF1AKMT3, SRGAP3, ENSG00000228757, ENSG00000269035, SIK3, ENSG00000267314, KCNMB3, HIPK3, RABL6, CEP57, DNAJC27,
ATXN10, THOC2, ZNF267, SNX31, CCNG2, ANKRA2, RPS6KA1, TSPAN10, ENSG00000125385, HNF4G, ENSG00000279498, CITED4, HIC1, LINC01619, VPS35, ENSG00000276578, TRPC6P1, CHPF, TPTEP1, SHANK1, ENSG00000272305, CCDC190, GTPBP6, PCED1B, ENSG00000272438,
SLC2A4RG, AC008443.4, POFUT4, ENSG00000242136, PRAM1, AC242842.1, ABR, MT-TG, ENSG00000215154, PRP4K, PCGF2, LAMB3, ENSG00000270893, ENSG00000227028, RANBP9, RNA5SP273, RGP1, MGAT2, ZNF75D, MTG1, STK38, ARFIP2, CD70, MIDEAS, PWP1,
CBY1P1, ZNF778-DT, FAM81A, DMD, MCOLN1, ENSG00000224277, ENSG00000223559, RPL26L1, ENSG00000198948, ENSG00000237980, RFPL2, ARFGAP3, ATP5MGP3, ZNF560, LPAR2, IQCJ, DRG2, CBR4, SNORA3A, FAM66C, AP001178.1, LYZL6, ENSG00000269321, RNF149, PRDM11,
RORC, ENSG00000237004, UST, ENSG00000232542, PTBP1, AGPAT1, SV2A, CRYM, SENP1, CKS1B, PRMT1, ENSG00000175841, CD99P1, ENSG00000270354, PSMA4, RASL10B, RRAS, PURB, CCL28, NOMO1, CALCOCO1, NRDC, ZNF319, RHOQ, ECH1,
RCN2, CST4, ENSG00000228111, PLBD1, EOMES, IGHV2-26, PKD1L3, POLR2L, NKAP, PRKAB1-AS1, NOTCH2NLA, TMEM256, SLC25A53, ENSG00000235090, SSTR5-AS1, FLYWCH1, H3C6, LOC105375826, EIF2AK4, BOC, CLTC, NPRL3, TRAV10, ENSG00000226364, SELENOK,
ZNF12, LOC100533679, PTER, AQP5, LEPROT, LAMTOR5, CALHM5, CCDC136, CALR, KCNJ2-AS1, UBE2I, FGR, Metazoa_SRP, WWTR1, H2AC21, IFT43, AL359979.1, DGLUCY, ANGPTL6, GRAP2, AQP1, CSRP2, SACK1A-AS1, RBM22, PPM1G,
ATXN7L3B, AC022146.2, ENSG00000235108, SMAD6, LZTS1-AS1, VPS13A, USP33, ENSG00000228968, CCP110, ENSG00000270504, SRRT, CRELD2, ADGRG5, SMC1A, DUSP9, MIR5189, SLC25A11, AHCYL2, VTA1, BCRP8, EXOSC9, PDCD6IPP1, SLC38A5, AL353803.4, BRPF1,
RHOBTB2, PCID2, AC012307.1, CYCSP5, ENSG00000168852, ENSG00000260778, SLC16A3, KRT8, SLC37A3, EPS8L3, RPRD1A, GALNT11, SLC6A19, AL137071.1, RPL22, EIF2B5, CEP295, PPP1R16B, FLVCR1-DT, SLC15A4, THAP7, COPZ2, BX284668.6, IL4, KAZALD1-DT,
ENSG00000270811, ABO, RPL13AP27, CIB3, ENSG00000272981, COA7, BCCIP, PPFIA2, TMEM9B, USP38-DT, SCUBE1, CPOX, CFAP43, MAP4K4, ENSG00000225975, PRPS2, HUWE1, SIRPB2, ALDH7A1, NCK2, MBOAT4, AL512274.1, APC, MEF2C, ST20-MTHFS,
ENSG00000124593, BCO2, AC073848.1, TMEM243, EFCAB14, DDX24, AC023794.6, TREM2, MIR188, ENSG00000253481, PDE5A, FNDC1, AC040170.1, PDCL, LIMCH1, H2AJ, PRKAR1B, ENSG00000250968, RPL23AP67, SLC25A25, KCNK3, AC109492.1, AC006213.2, BLTP3A, COL4A6,
SP2, PRORSD1P, GRM3, PPP2R5B, PEMT, ENSG00000268510, TRAJ14, RNASE4, ZSCAN16-AS1, ENSG00000179997, MEFV, ZNF550, MPPE1, MAP3K10, AHDC1, NPTN, EHBP1, LOC400748, TRGJ1, ENSG00000228265, CIAO2B, GSPT2, SKP2, TNFRSF11A, ENSG00000225981,
ENSG00000229421, ZDHHC12, AL049874.3, ASAH1, RAD17, SDHAP4, ZNF516-DT, H2BC21, SUCLG2, AC074050.2, CBLL1-AS1, ENSG00000224786, MAP2K1, AC051649.1, LOC100506235, SIRT6, ENSG00000260184, ALKBH8, RIMKLB, DYNLL2-DT, TRMT2A, LINC00996, BCL2L11, NBPF19, MTCO1P47,
TMEM11-DT, GTF3C3, ENSG00000253865, LINC02741, ENSG00000249840, TSPAN31, ENSG00000111850, AC087280.2, RCC1L, SLC9B1, CENPK, AC008735.1, DYNLRB2, DYNC1H1, PEX1, PAQR3, NCF4-AS1, SNRPD3, ABRAXAS1, TREX2, GLTC1, CBR3, PLA2G10GP, CENPS, NAV2-AS5,
ZNF804B, SUCO, RNU7-4P, RNFT1-DT, EBP, PGM1, DTD2, CLDN16, TEX41, LINC01221, ENSG00000268997, GPR22, RNVU1-15, UBP1, AGR2, ENSG00000186854, NEDD4L, UBA7, ANKRD52, TDRD3, APOBEC3H, AC004263.1, VPS37C, CAMKK1, GIGYF2,
ENSG00000259577, SNTA1, MGST2, RNU2-2, ENSG00000233860, AC145285.3, PLXNA4, ENSG00000232518, CAMTA1, ENSG00000255288, SYP-AS1, PDGFA, ENSG00000279394, ZSCAN29, RNU1-22P, ENSG00000262140, CDIPTOSP, ENSG00000262879, MARK3, SNORA20, MAPRE3, TRAM2, CKLF, WFDC3, FLRT2-AS1,
IGHD4-11, ATF7IP2, AC068205.2, SGO1, POPDC3, ENSG00000247844, TXNDC8, TUBB8P2, ADAMTS6, CST9, CRYBG1, ENSG00000269921, NAA10, ENSG00000269403, SKAP1, HIST1H3B, CCNB1IP1, SERPING1, ENSG00000228510, SH3YL1, AC090559.2, NUTM2B-AS1, MAVS, RYK, CD3E,
ENSG00000243044, ENSG00000259054, GLIS3, ST6GALNAC4, LINC00472, SPHK2, TOB2, AC040904.1, FRS2, IGLV3-19, STEAP1B-AS1, MISP, ENSG00000248693, PRKAR2B, ENSG00000176268, OCIAD1, IMMP1L, OR2T34, TUBE1, RNA5SP216, TMEM115, AL358215.2, IGF2BP3, AL356133.2, ENSG00000278077,
LOC124903037, TADA2A, CD4, HEY2, CEMIP2, RNU6-9, ELF5, MACROH2A2, TAOK1, TRIM11, PARD3, ENSG00000268157, TRAJ53, PIK3C2A, TDRD6-AS1, LINC00592, ENSG00000253907, COMMD8, PPM1J, ENSG00000224727, ENSG00000235339, CCDC92, AC023389.1, ENSG00000251435, RAET1K,
ASB16-AS1, DHX34, VSTM1, AL117332.1, TBX4, ENSG00000260430, AC021422.1, HAGH, PLGRKT, GPALPP1, TMEM98, ARL6, ENSG00000230243, AMMECR1, KLHL5, SOAT1, ITGAE, AKR1D1, TAF1, CLN8-AS1, GRAMD2B, PAF1, PKP4, SAXO1, ENSG00000254027,
ELOC, KICS2, AQP11, PLA2G6, SYTL4, NUP85, SULT1C3, PNPLA8, PRANCR, ENSG00000258650, ZNF7, TRBV6-7, SERPINE2, FOXD2-AS1, SLC25A27, DYTN, RNU6-194P, SPSB3, C22orf46P, SCAMP1, CAMK2B, FBXL18, PAX9, GPR179, PLCL2,
AC018680.1, ZFP28, AP001046.1, ZNF638, ENSG00000237557, SIRT2, SURF4, ADGRG6, H2BC10, SLC36A4, ENSG00000280157, MS4A6E, ENSG00000258469, TBXT, TPRG1, RPL18AP11, FSTL3, IL18RAP, AC097372.1, LOC100128079, PTCD2, AL021707.3, TFAP2B, ENSG00000230310, EIF6,
NCAM1-AS2, LINC02644, SLC24A5, ENSG00000225336, RPSAP52, DNMT1, AC027682.6, LOC101929270, TCP1, ZXDC, RN7SL229P, CCDC178, TRGVB, AL359878.1, AATBC, ZNF25-DT, KCTD19, PBLD, KRT14, CBFA2T2, LINC03011, PRDM15, MINDY4, LINC01852, WDR73,
CES4A, SLC12A9, FAM170B-AS1, SNORD13, METTL26, RN7SKP190, CHCHD7, AC007349.1, CACNA2D2, LGALS4, ENSG00000228481, USPL1, MCAT, BBX, RNU2-13P, PRKCB, LOC645266, MLEC, RNU6-79P, GSTM3, SLC7A10, PRPF18, SLC17A6, RNU6-1027P, ZNF66,
RPL23P10, NUP37, TOR1AIP1, AP003119.1, CDS1, TM4SF19, AC019349.1, LOC107984761, ENSG00000236318, TRIM38, WNT3, ENSG00000231801, DISP2, BCKDHB, C17orf67, RGS4, PCOLCE-AS1, CSNK2A1, ARK2N, NHERF2, SUGP2, MTMR4, RNVU1-14, RN7SL399P, SNAP25,
MIR4645, C1D, ENSG00000273734, ZNF572, ZNF500, ZNF674, AL356580.1, H3P33, AC243585.2, RAB38, ENSG00000235988, SPATS2, ADORA2B, ENSG00000272933, AC009292.2, GTPBP3, SMG7-AS1, ILF3-DT, PTOV1, CBX3, ENSG00000262096, MTMR14, AC092953.2, RPIA, AP003064.2,
SNORD77B, MGC27382, RBL1, ENSG00000253924, RRAGA, ENSG00000272162, LOC107984643, GJB7, RUSF1-DT, ENSG00000280890, DHFR, MAPKAPK3, VPS28, ENSG00000205424, SUGP1, ENSG00000264876, PXN, RPL6P32, ERP44, ENSG00000276991, ENSG00000256950, APLP1, RALGAPB, RPS15P1, POLE4,
ENSG00000273345, ADIPOR2, MYO5A, COPZ1, SNU13, MRPL42, IARS1, MIR532, ZC3HAV1, RACK1, FAM110C, LINC01149, ENSG00000232912, MYRF, TBC1D1, AACSP1, RN7SL670P, NR2F6, ZNF736, MOBP, ENSG00000239995, AL161668.1, GIGYF1, ENSG00000231743, MUC7,
VSIR, LINC02321, ENSG00000279090, TCF23, MAPRE1, ENSG00000283176, AP000424.2, TENT5D, AC006076.1, MIR1278, ENSG00000279166, FADD, INSRR, Z95624.1, OMA1, HOXA1, ATP6V1G2, ENSG00000255311, NFATC2IP-AS1, DNAAF3, ZNF268, KCNK17, ENSG00000270484, DMGDH, POMZP3,
TBKBP1, MTMR2, AVL9, SGSM2, AC100830.3, RIC3, CCDC191, SMIM45, ENSG00000256248, LOC101928093, NREP, TMEM218, EHF, ZFP1, SPDL1, DOCK7, SLFN5, AC114489.1, ENSG00000281741, FOXN1, MAP3K9-DT, FERMT1, ENSG00000280186, RDH10-AS1, SNORD3D,
MIR574, SCARNA17, PYGM, BSN, AP000769.2, MLNR, TXLNB, LINC01993, ENSG00000261007, WNK3, RPL30, RERE, ZNF529-AS1, RN7SL689P, MZT1, PROC, DAAM2-AS1, MTMR9-AS1, RNU11, SNORA3B, CNBD2, SELP, QTMAN, LZTS1, DEPDC1-AS1,
PERP, LOC105375851, TNN, AC104118.1, AC110769.2, LINC00562, DGKG, GLUD1P3, ADAD2, TMA16, UBTFL7, RPL37, ADCK2, EEIG1, YIPF6, LOC105375747, ENSG00000269588, UNC50, PPP3CB-AS1, METTL5P3, ENSG00000220600, ENSG00000230124, CDC16, ENSG00000253125, RN7SKP55,
RNA5SP396, ETHE1, KIFAP3, ARL14EPL, ENSG00000251431, HSPA9, LOC100422287, LINC02949, SMPDL3A, ACACB, HLCS-AS1, ENSG00000235957, ENSG00000227002, ENSG00000232675, MORN5, MIR657, AC104051.1, FXYD6-FXYD2, AC112907.1, CHRNA2, LINC03014, NRXN2, CT75, MIR3622B, ENSG00000223475,
ENSG00000282988, ENSG00000228054, RPS9, ENSG00000262810, MVB12B, AC027808.2, TM4SF1, NAALADL2, VWA5B2, BMPR1A, AL583852.1, RNU4-56P, C9orf78, GRID1-AS2, ADAM9, ENSG00000263627, AC234778.2, DIABLO, ENSG00000215368, RPL26, LOC100128993, ZNF687, USP22, LCP1, GAPDHP16,
FAM241B, ENSG00000252839, ENSG00000229221, SPTB, H4C13, INTS9, CXorf66, ENSG00000264538, ZNF737, ZMYND12, PHTF1, ENSG00000167807, KIF14, CD300LG, ENSG00000261215, SERPINB9, ASXL1, RASAL1, SLC35G2, GASK1B-AS1, SNORA71E, DEF8, ENSG00000236818, GLT8D2, ENSG00000266527,
RNF135, HM13-AS1, AP001453.1, CD7, SLAMF9, TAS1R1, SNORD26, TAGAP-AS1, PDRG1, BNIP3P19, MYO18A, ZNF223, AC091979.2, TMEM161A, GPBP1L1, RBM39, RFX2, ZBTB10, ARL4C, NOD2, LRRC57, C6orf47, ENSG00000276087, ENSG00000250222, RNF103,
SRSF6, AP005329.2, INPP5E, TSPAN12, RNF10, RNA5SP432, CALCB, HOXB2, MIR4425, ENSG00000196114, OR10J9P, HECW1-IT1, OSBPL3, GMIP, ENSG00000273904, ENSG00000164053, ENSG00000229093, CBLL1, TMOD2, GPR176-DT, HNRNPH3, KASH5, SLC46A3, MAB21L4, DUSP1,
ENSG00000276496, GMNC, DUSP22, ENSG00000205018, ENSG00000267321, CCDC47, E2F3, ENSG00000277967, RPS18, MAN1B1, HBS1L, TYW5, ENSG00000229979, LOC105373888, PLS1, SMIM14, GS1-24F4.2, SGIP1, SAXO4, WAS, RSRP1, ZNF227, CFAP298-TCP10L, LINC00839, ARRDC1,
AC092168.1, ENSG00000229140, ZNF526, ANKRD9, ARAP1, NOS3, RCAN1, AC100778.2, LOC101928940, RPS10P11, HMGN5, AP000808.1, DDIT3, NUDT5, RNU1-1, ENSG00000239408, HMGN1, PNISR, GAS6-DT, GSE1, MFAP5, FAM86EP, CDKN2C, NCR3LG1, DENND2B,
GALNT18, ENSG00000240050, ENSG00000272639, PGRMC1, RPS3A, ENSG00000269476, PDGFB, NR4A1, IL11, AP3M2, TOP2A, ACOX2, ARMCX5-GPRASP2, LRRC25, PURG, EPS15, RN7SL815P, AP001062.1, ANKZF1, CRBN, VCPKMT, STAT1, TMUB2, FAM169BP, XPA,
LOC124904546, LIG3, PIAS1, ENSG00000232352, TAX1BP3, ITGB2, RPL31, HAS3, AP003400.1, MRTFB, GNS, SHBG, CD28, SACM1L, BTN2A2, TNFRSF11B, RBM3, RNU7-60P, ENSG00000100101, ZNF594-DT, HMGN1P12, CDCA3, ENSG00000258777, AC023510.1, PROCA1,
CD101-AS1, ITPR1, ERCC6L2, COQ10A, IL40, PM20D1, ENAM, CSNK1E, CAMK1, Z93930.2, SLC25A34, AC092431.1, TMEM208, NEURL1B, SWI5, H2AC11, LOC100419654, PAXBP1, OGT, CBX8, KDM6B, ENSG00000237268, ENSG00000237854, AC026691.1, TIGAR,
AC010632.1, DOK1, ENSG00000228293, GFI1, LGALS8, THAP9-AS1, TNFRSF10C, ZBED6, NFATC2IP, PRPF38A, NPPC, KIAA1143, LMF2, AC068987.2, SLC41A2, LOC105376713, ENSG00000237499, TUBA1C, ST3GAL5, CCDC89, LRRC63, ZNF324B, ENSG00000225358, ENSG00000267582, KATNAL1,
SEPTIN4-AS1, ENSG00000254363, AC012313.9, EBPL, POU2F3, ENSG00000259088, FAM219B, ENSG00000224187, ALDH9A1, IL4R, AC020917.3, ARID4A, NUDT9, HSD17B2, RNU6-859P, PCDH1, ATP6V0E1P4, EEF2, ZSCAN22, PAPPA, DIP2B, PHF6, CFAP298, COX6B1, AC109460.4,
CKAP2, GRK6, LDB1, SLC26A1, ZNF503, NUDCD3, LYSMD3, JUND, ENSG00000254842, BPNT2, PDPR, AL354892.3, SEPTIN9, LINC02264, AC008622.2, KCNMB4, GOT1-DT, AL138995.1, HTR7P1, FNBP4, ITGA11, CD99L2, PLEKHH1, OAZ1, DPP9,
ENSG00000255864, CLSPN, ENSG00000226652, OXA1L-DT, KIAA1958, SSU72-AS1, CD244, TMEM95, ENSG00000231650, C1orf220, CAMK2D, TMEM50B, PSMD3, RHD, CERS2, HDGFL2, SHMT2, EFHD2, PKMYT1, KCNQ4, AC074286.1, LAD1, SON, MTTP, RNU2-63P,
GTSE1, ENSG00000261029, B3GALT5, ANKRD66, PON3, KCTD2, FBXO34-AS1, RPS15AP29, MIR1913, EPOR, NAPRT, RN7SL705P, CHPF2, MPV17L, ENSG00000241907, RAB5A, RERG, PPP3CC, ENSG00000187762, CD19, VPS45, ENSG00000254635, ENSG00000237674, BAIAP2-DT, TRAV39,
CALCOCO2, AL109945.1, SLC49A3, TGFA-IT1, CISH, TIGD5, ST8SIA4, TAB3, PARD6B, CYRIA, H4C6, ENSG00000253917, ARPC3, CCDC127, TNS1-AS1, JAM3, ENSG00000248275, TMEM109-DT, TUBGCP5, ENSG00000199415, HMGCR, DAXX, ALG5, ARHGEF25, XKR4,
AC100793.4, LINC02221, SGSM1, MN1, KLC3, EYA2-AS1, EIF3I, EBNA1BP2, H2AC20, MBNL2, ENSG00000279483, LRRC61, RN7SL25P, AC068898.2, VWA5A, ENSG00000254607, LINC00607, RPS19BP1, PPM1K, RNA5SP441, ENSG00000255054, NUDT22, DDHD2, EPHX2, ALB,
AL390195.1, MIR193BHG, RAD50, ENSG00000279957, ENSG00000239985, RHOC, PMS2P4, AC078850.2, MT-ND4L, AL049651.2, DDX20, DCAF17, PLAGL1, ZNF302, SNORD43, LOC642361, TMEM221, ENSG00000235045, CPSF4, RNA5SP245, AC010980.1, MTND4LP9, ABCA10, CYB5R5, ENSG00000253633,
BCL2L2-PABPN1, ENSG00000226239, CD80, NR1D1, AL512598.1, ENSG00000225549, MADD, CRLS1, PALM2AKAP2-AS1, MLN, ENSG00000279462, JSRP1, FAU, ZNF782, ARL13B, AC084864.1, ZNF608, COL6A2, ENSG00000267676, TMEM263, MSL2, CEBPE, VPS39, NEUROG2-AS1, INTS8,
ACO2, ARL5A, ATL3, AASS, EVI2A, ENSG00000280265, FAM120C, TMEM139, CDC42EP2, AC027237.4, ANKH, SYNGAP1, ENSG00000233058, VPS13C, AC027698.1, ENSG00000232273, MIR3663, RUMY2, ENSG00000198788, MARCHF10, TRIM27, LYPLA2, KIF21B, AL158207.2, LOC102724087,
AC015819.2, ENSG00000232896, ANKS6, ZNF226, RN7SL371P, SETBP1, AC084082.1, PARP11-AS1, ENSG00000267360, C1orf53, LOC124902078, CFL1P1, PARL, AL031056.1, TRIM5, BTK, KANK1-AS1, RALGAPA1, CFDP1, SPATA19, CEBPA-DT, AC023509.3, CDK3, MNT, AP001412.1,
ENSG00000238058, ZNF529, CMTM6, ENSG00000236869, ZDHHC3, FBXO36, ENSG00000233529, AC025766.1, MFSD12, MAP4K3-DT, RELL1, DFFB, LOC124900188, CNNM4, APC2, MIR26B, GNA11, H2AC10P, RAB3IP, ENSG00000218198, ENSG00000233118, ENSG00000236643, ADA, RNU4ATAC, MBD2,
SH2D4A, ZNF497, ENSG00000230570, AC104564.3, LOC124904613, CDCA7L, AK5, DAB1-AS1, HMGB2, BDNF-AS, LOC124905169, NME9, MTFMT, EIF2S2, AC099314.1, MALRD1-AS1, ARHGEF40, ENSG00000253258, BEX2, REEP2, COMMD9, LOC100422399, SCN3A, ENSG00000237945, SPMAP2,
H2AC6, AC008759.3, RPL36AP1, APP, ZNF738, BANCR, ENSG00000248397, TMEM266-AS1, TAP2, CEP126, C13orf42, DDX19A-DT, RNU5A-1, ROR1-AS1, RPS6, LINC01895, ZNF595, HOXB3, SDF2, ENSG00000218048, KDM5A, LINC01143, RBM26, TEX2, LINC02243,
ENSG00000255270, TENM2, GOSR1, SIPA1L1-AS1, NUBP1, MTCL2, SLC25A19, ENSG00000235994, RNU1-65P, EXD1, TRUB2, AC243967.3, CMAHP, AC007193.1, SAXO6, ZNF182, ENSG00000274637, SNORA79B, MINK1, AC093152.1, SNORA24, TTLL9, RPL7P29, FNTB, PPP1R1B,
ZNF699, PIMREG, LEKR1, ADGRF3, CNOT8, TCTN3, ZFYVE16, ACADVL, HADHB, SLCO2B1, ENSG00000273341, C1orf21-DT, CENPM, AC009063.3, ASTN2, S100P, ENSG00000267477, RPL10P18, CD46P1, KLHDC4, ENSG00000264070, MIR153-1, AC025566.1, EPM2AIP1, AC018521.3,
ENSG00000279453, PLEKHF2, RHOBTB1, DENND1C, ENSG00000258711, NCBP1, ENSG00000278050, SNORD25, LOC105369908, GPX8, PLAAT5, PIGM, ATG2B, AP001172.1, ZNF484, NRG1-IT3, AL109976.1, LOC124904154, ENSG00000260818, NHEJ1, TNRC6B, PICK1, CADM2, SAILR, ENSG00000260493,
MIR4433B, ENSG00000243781, LINC00863, AL662844.4, PEX5L, ARHGEF9-IT1, ERCC6L, YDJC, RB1CC1, RPS17, NDST1, LINC02800, SPPL3, ENSG00000231154, KLRD1, AP000777.2, ENSG00000170919, EMC3, TLX3, LCNL1, TVP23B, ENSG00000257878, ENSG00000237637, DAPK2, RNA5SP492,
ENSG00000272160, MARCHF1, SLBP, MYADM, TEX30, ZNF385B, ENSG00000238279, RARS1, OPRD1, PLAG1, NRG2, ACADM, IL33R, RN7SL668P, AL355816.1, TNNT2, ZNF561, ANKHD1, TEKT4, NEK6, LSM14A, NUP93, DEDD, CUL1, ENSG00000205412,
PRKCSH, AC007922.1, ENSG00000279824, ZNF565, OCIAD2, SSPN-AS1, ENSG00000269755, RAB22A, AC026471.1, FAAH2, NAMPT, ENSG00000203321, TNFAIP6, IKZF1, ACTN4, ENSG00000214369, ENSG00000262566, ZNF703, EIF3J, LINC02742, FAM3C, SH3TC2-DT, ELP4, PRB2, FBN2,
MAPK1IP1L, SPIN3, NDUFB10, SBNO2, PRRG1, FER1L6, ADAMTS15, ENSG00000244039, KCNH4, HOXB6, CHMP1B, ENSG00000279075, RNA5SP123, RNA5SP502, NEU3, TRAPPC10, CWF19L2, PPM1N, EIF1AD, OR8D1, PKIA-AS1, RBM7, XPR1, NPAS2, ARHGAP17,
CDC14A, OTUD6B-AS1, CBX7, CBFB, PLD5, ENSG00000268186, PTPRG-AS1, MINDY3, APOLD1, LYSET, AC130371.1, RN7SKP134, MTRES1, SAMTOR, OVOL3, AC073957.1, PLB1, MIPEP, ENSG00000217004, PEG3, PGLS-DT, RNF145, TNFRSF9, AC011511.3, STK24,
AC021736.1, AMPH, HCG4P8, ENSG00000232098, AL353801.2, MDH2, JAML, ENSG00000225328, TEX9, ENSG00000267581, LOC124901405, AL133499.1, AC118754.2, USP1, QRFP, FBXL19-AS1, UHMK1, ENSG00000204003, STX16-NPEPL1, RPF2, LINC02739, BIVM, YIPF2, FNDC3A, TCAM1P,
DCBLD1, DAPK1, INKA1, CCDC51, NEURL3, ZNF669, MIR595, SEC22B, GAS6, ENSG00000278200, TRMT10B, ZNF383, SEMA3G, ESYT1, ITSN2, ARHGAP42-AS1, PTGES3L-AARSD1, ENSG00000253195, LINC02577, RPS7P3, SMAGP, LIPA, CELF6, LATS1, DAP,
ZDHHC1, AL133467.2, AKIP1, SSU72, MYB, ENSG00000236307, AC097358.2, EOGT, SH2B3, AC079313.2, GSTM2, DNM1L, SCFD2, SKP1, RING1, AL359710.1, AL139420.2, LONRF1, VEZF1, AL162311.3, LAMA5, PLEKHA8, NGF-AS1, FAM120B, LINC01780,
Z95114.4, IL23R, ENSG00000233711, DPYSL3, RFX7, ENSG00000280053, ENSG00000230572, ABAT, OR51Q1, BCAP31, ANGPT2, ZFR2, ZNF879, AJUBA, AP006287.2, AL133396.2, ENSG00000260081, TNFRSF19, EOLA1-DT, CDKN2AIP, NTMT2, AC131235.3, MT-CYB, SH2D7, CRYBA2,
LIPN, SLAMF7, ENSG00000233333, C2CD5, PFPLP, TMEM201, EMP1, CASC8, CCM2, LPP, VMA21, TECTB, CLTA, EDN1, AL158151.4, SERPINI1, ENSG00000224505, HIF1A-AS3, RN7SL299P, MIR6888, PKP3, MIR4438, CNOT6, SND1, ENSG00000272741,
E2F2, TMEM116, TAX1BP1, JMY, ZNF444, ENSG00000231613, TREX1, CHRNG, SERINC3, SNORD110, ZNF395, ENSG00000270492, ZSCAN21, FILIP1L, LINC02889, RPL10P13, CLN3, ADAMTSL4, NRSN2, TTC34, FBXO47, PHLDA1, PRMT5, ASNSD1, RAB13,
CETN3, HTD2, LINC00112, YARS2, HERC1, ARHGAP22, RNU7-169P, ADGRG1, ENSG00000280303, DENND3-AS1, SLC35B3, ASS1, GMFG, AC121764.1, CAD, SEC24C, ENSG00000236953, TPRG1L, RPL17P37, GEMIN5, AP002414.5, LOC100133252, SPAG8, ANKRD13C-DT, SYDE2,
HPCAL4, TBCCD1, ENSG00000227706, TSPYL4, ZNF818P, MBLAC1, LOX, PRRC2A, ELP3, RGL4, ESPNL, PGRMC2, AC013509.1, PTPN12, MTFR1, LDAH, MVB12A, RPL21P127, MINDY1, CCDC169, ENSG00000251504, MRPS23, ENSG00000256966, CCNP, SAMD4B,
AC009403.2, PMS2CL, MIEF1, URB1, ZNF394, ENSG00000264057, NBN, CNTN6, ENSG00000225727, TOMM40L, EIF4BP8, TMEM45A, AC019254.1, FAM110A, AC009320.1, TMEM121B, CHD9NB, ENSG00000273998, SYPL1, RNF217-AS1, LIMD1, GLUD1P2, CARHSP1, ENSG00000230337, AC003681.1,
DYNLT4, RRM2P2, MAGIX, ENSG00000243276, HIKESHI, AC008567.2, TBC1D10B, TRAJ5, ENSG00000249742, ACBD7, CPT2, KLC2, OAS1, ENSG00000186047, CD2BP2, ENSG00000257221, TPM4, RNASE6, ZDHHC1P1, NDUFA5, AC017104.3, ING2, ARSD, AP001160.3, CBLC,
TOLLIP, UBAP2L, AC013553.4, AL035404.2, RNU6-20P, FOXJ2, THBS4-AS1, DHX37, TMEM151B, TDH, ANXA2, PARG, ROCK1, INTS6, ENSG00000213881, NBEAL2, NR2E1, TGFB2, HEBP2, TCF7L1, CENPH, HOXD11, BNIP3L, DEMA1, ENSG00000245904,
AC093512.1, H2BC14, ENSG00000262703, MAP7D3, DDX39B, PNO1, SUSD3, POFUT2, ERH, KCNC4, PDGFC, RNU6-223P, ACVRL1, BTBD9, RN7SL62P, NIP7, ARL14EP, AC079174.1, SLX4, ZFP41, AC012370.1, LINC00898, ENSG00000259637, CS, RAB8A,
LOC105369167, MIR8079, POP7, VANGL1, SFTA3, CDK2AP1, ZFAND2A, MIR5192, KPNA7, DEFB124, ZG16B, SOD2, ENSG00000280344, GALNT7-DT, RPS3AP46, ENSG00000281039, AARS2, FAM171A1, PLEKHG4, RIPPLY2, KLF10, EDRF1-DT, CSTB, BGLT3, MRPL43,
TNRC6C-AS1, BRCA2, TIMM9, SLC14A1, CRYBG3, DLGAP1, RNU4-92P, AC090527.3, ENSG00000270177, EIF3F, NBR1, TBC1D23, ENSG00000267120, RPL26P34, GNG2, AL513324.1, SLC7A11, OR52D1, AL132711.1, ENSG00000263307, LY75-CD302, DAG1, PRKX, ENSG00000229334, ARL2BPP10,
ARFGEF1, ENSG00000231723, AC099329.1, DDX11L2, MLIP-IT1, TOGARAM1, GAS5, CCL16, DMAC2, MIR376C, RPS27, SNORA81, GNL2, TMEM214, MRAS, AL157400.5, DIAPH1-AS1, ABCA17P, SNAPC3, AMIGO3, SIRT7, S100A7P1, NDUFB1, ANTXR1, SOD1P3,
LOC284788, DZIP1L, NXPH3, ZSCAN5A, ENSG00000234336, EVI2B, IGFBP3, SNORD69, AC008115.2, COL4A1, TUBAP15, AC108868.1, ENSG00000272657, RNF6, AC011498.1, TFB1M, RPL8, BCORP1, ENSG00000261349, ZMYM4, CDC73, RPS12P28, GNA12, AL139142.1, TERT,
RN7SL477P, AC091062.1, ENSG00000253677, MT-TH, Z99774.1, MIR138-2, FLYWCH2, OR5B2, FMN2, ENSG00000271474, MIR3913-1, SRRM4, RNU6-682P, LOC101927588, ENSG00000223935, BLOC1S1, SCARNA2, AC008035.1, ENSG00000255666, SLC39A9, ENSG00000249316, PSMB9, RSU1, ALDH2, IL13RA2,
RPL23AP15, TNFRSF4, RALGAPA1P1, FYN, MIR4767, MSGN1, ENSG00000213045, APOBEC1, DENND3, TPP1, CPA2, GET4, ELK4, RBMX, RAET1E-AS1, IL17RA, AC093248.1, SCAF4, AC108693.2, OR8B12, FANCM, RAB35-AS1, AL132642.1, RPS18P10, LOC105369911,
ARNT, MIR6860, CCT6A, RN7SKP3, PKP1, TMED9, ENSG00000215812, ENSG00000280571, RPS4XP13, RCOR1, PDGFRA, ENSG00000267110, HTR3C, ZNF410, ENSG00000273674, NCKAP5L, AP003117.2, GAREM2, PLTP, CPVL, RNU6-406P, MIR7155, PRELID2, ENSG00000132204, ZFP28-DT,
LRRIQ1, TTC27, ASAH2B, COX19, FABP5P6, RNU6-1131P, NIN, RIBC2, BTBD2, TRAJ56, SOX18, ENSG00000227492, KLHL35, ENSG00000233723, PGBD1, LINC01635, SLC25A3, ENSG00000204872, NORAD, C5orf15, SDK2, KCNJ5-AS1, ISYNA1, SERTAD3, AC087741.1,
LINC00471, ACY3, ETFA, LASP1NB, CSRNP3, SLC4A8, SORD, ENSG00000256637, LINC02128, PFDN5, GTF2H3, ALOXE3, MT-TL2, SLC2A11, CYFIP1, GSTA4, C1QTNF6, CENPX, AC005785.1, PITPNM3, ENSG00000233098, PITHD1, TFRC, FSCN1, TBP
